biotin--[biotin carboxyl-carrier protein] ligase activity
Gallus gallus, Gene Ontology annotations

Catalysis of the reaction: ATP + biotin + L-lysyl-[protein] = AMP + diphosphate + H+ + N(6)-biotinyl-L-lysyl-[protein].

Identifier: GO:0004077
Synonyms: biotin-protein ligase activity
Parent terms: is a ligase activity, forming carbon-nitrogen bonds; is a catalytic activity, acting on a protein
Aspect: molecular function
Evidence codes: IBA biological aspect of ancestor; IEA electronic annotation

Genes annotated directly (1):
- HLCS (holocarboxylase synthetase): enables, IEA; IBA
